PLAGL1 (PLAG1 like zinc finger 1)
Homo sapiens, ChEA3 tissue library, circulatory

Content: genes co-expressed with the factor in samples of this tissue

Co-expressed genes (300):
ECM2 NIPAL2 PDE5A COL4A3 COL4A4 GOLGA8N MAPK10 EPB41L2 TCTN1 ANTXR1 EDNRA TNXB SPON1 SSPN PPP3CB ADAMTSL4 PEAK1 SESN3 TPD52L1 GSTM2 ESR1 CYBRD1 TEAD1 SERPING1 SLCO3A1
RUNX1 HYDIN VSTM4 EHBP1 LHFPL6 FMOD PTGDS IRAG1 DPY19L3 COL15A1 PURA PRKG1 COL21A1 FHL1 TPTEP1 DTWD1 FAM8A1 BOC USP32P2 MON2 DENND2B SLC25A36 NT5C2 ASPN TBX18
DYRK2 GPR135 PROS1 EBF3 VGLL3 TTC3P1 ECHDC2 HYDIN2 MR1 PLXDC2 ANGPTL1 LRRN3 ATP8B4 EMILIN2 C1orf198 YAP1 CYP4V2 TMEM45A KCNJ9 CALD1 ZNF621 XAF1 GABRE CCDC39 TUBE1
EEIG2 C1QTNF7 ZNF655 BICRAL ZNF334 GLIS3 RP11-504P24.3 BMPR1A ITM2B MAML2 ATXN1 BEND6 CACNB4 ZEB2 TMOD2 WDFY2 AL354822.1 MTND2P26 ARHGEF9 FBXO25 IGIP NF1 GABBR1 PTPRQ CRIPAK
CCDC80 NHS SPRY1 VPS13B ABCA8 MDFIC PRRX1 EPS8 CD164 RAB31 RASSF4 KCND3 HACD4 RCOR3 EFHC1 C1R SDC2 ZSCAN30 GOLGA8J EBF1 ADAMTSL2 CTBS LASP1NB CXCL12 TET1
IL1R1 AP000705.8 PCBP3 SLIT3 AEBP1 HECTD2 PBX1 TRPV3 DAAM1 ITGA1 NUDT16L2P RMDN1 SHC4 CHRDL1 OGN SYNPO2 CLN5 SETBP1 ABAT BMS1P1 EYA2 TMEM130 S100PBP ZNF470 SVEP1
ZNF154 ZNF439 ZNF605 SLAIN2 JAZF1 CCDC171 ADGRD1 FAM20A CSF1R KCNT2 TBC1D8B MFAP4 PTPN21 TEX35 NBPF1 NFE2 LGR4 NFX1 CCDC148 NOTCH2NLA ADAMTS5 GLIPR1L2 STK3 KLF8 APOL6
CD302 ZKSCAN8 XPNPEP2 STS RBPMS TMEM47 RASAL2 NPIPA1 PTCD2 GPR155 CC2D2B ANO1 PKD2 SSBP2 SNAI2 CRTC3 STX7 UTS2B GATAD1 MPEG1 RNASEL TRIM4 INMT-MINDY4 HNMT ZDHHC17
CYP1B1 BICC1 DDHD1 CFAP69 MYSM1 FTO CARINH CSRNP3 GRIA1 LAMA2 SYN3 PAQR5 ADH1A RAD50 BLOC1S6 REV3L GNG2 BCL6 AOPEP FRK PKDCC TMEM182 ZFC3H1 RP3-415N12.1 RNF24
ZNF37A LSP1 MAGI2 SOS1 AC008810.1 AL135745.1 TRAF5 METTL24 DOK6 FAM13B FBLN1 RAB11FIP2 SCARA5 CCDC91 ACSS3 TMEM131 TMC2 PLEKHA2 HYCC1 FAM13C FER CDR1 MAP9 MORC4 CREBZF
FGF13 SMIM14 FBXO9 MKLN1 ROR1 OSMR CCDC8 RBMS1 BCLAF3 CUX1 WDPCP ARHGAP42 MXRA5 DOCK11 PDGFRA ATP10B SYNPO2L ALG13 KAZN IL5 ZNF441 FGF14 ZHX3 TENT2 ATG2B
MTND1P16 ZNF670-ZNF695 ANKRD6 MARCHF1 COL14A1 HEYL MUSK ASAH1 NDFIP1 SPRED2 SYT15 RP11-656G20.1 PBLD MBD5 ADGRL3 SERPINF1 MTCO2P11 NXNL2 DNM3 RPAP2 BMP2K ARHGEF6 CCDC14 CCDC122 ZNF471
